Organism: Xenopus laevis
Source: Alliance of Genome Resources disease annotations
Evidence codes: IEA electronic annotation

Associated genes (18):
- cbs.L (cystathionine-beta-synthase L homeolog): implicated via orthology, IEA based on CBS (Hsa)
- cbs.S (cystathionine-beta-synthase S homeolog): implicated via orthology, IEA based on CBS (Hsa)
- col6a5.L (collagen type VI alpha 5 chain L homeolog): implicated via orthology, IEA based on COL6A5 (Hsa)
- col6a5.S (collagen type VI alpha 5 chain S homeolog): implicated via orthology, IEA based on COL6A5 (Hsa)
- fuz.L (fuzzy planar cell polarity protein L homeolog): implicated via orthology, IEA based on FUZ (Hsa)
- mthfd1.L (methylenetetrahydrofolate dehydrogenase (NADP+ dependent) 1, methenyltetrahydrofolate cyclohydrolase, formyltetrahydrofolate synthetase L homeolog): implicated via orthology, IEA based on MTHFD1 (Hsa)
- mthfd1l.L (methylenetetrahydrofolate dehydrogenase (NADP+ dependent) 1 like L homeolog): implicated via orthology, IEA based on MTHFD1L (Hsa)
- mthfr.L (methylenetetrahydrofolate reductase (NAD(P)H) L homeolog): implicated via orthology, IEA based on MTHFR (Hsa)
- mthfr.S (methylenetetrahydrofolate reductase (NAD(P)H) S homeolog): implicated via orthology, IEA based on MTHFR (Hsa)
- mtr.L (5-methyltetrahydrofolate-homocysteine methyltransferase L homeolog): implicated via orthology, IEA based on MTR (Hsa)
- mtrr.L (5-methyltetrahydrofolate-homocysteine methyltransferase reductase L homeolog): implicated via orthology, IEA based on MTRR (Hsa)
- rpgrip1l.L (RPGRIP1-like L homeolog): implicated via orthology, IEA based on RPGRIP1L (Hsa)
- tbxt.2.L: implicated via orthology, IEA based on TBXT (Hsa)
- tbxt.2.S (T, brachyury homolog, gene 2 S homeolog): implicated via orthology, IEA based on TBXT (Hsa)
- tbxt.L (T-box transcription factor Tr L homeolog): implicated via orthology, IEA based on TBXT (Hsa)
- tbxt.S (T-box transcription factor T S homeolog): implicated via orthology, IEA based on TBXT (Hsa)
- vangl2.L (VANGL planar cell polarity protein 2 L homeolog): implicated via orthology, IEA based on VANGL2 (Hsa)
- vangl2.S (VANGL planar cell polarity protein 2 S homeolog): implicated via orthology, IEA based on VANGL2 (Hsa)

Further genes annotated to more specific terms (31):
notch3.L tmem107.L ptch1.S alx4.L gli1.L gli1.S trim36.S slc2a1.S flvcr2.L cc2d2a.L mks1.L kif14.L tmem216.L gli2.S nuak2.S notch3.S kif14l.S trim36.L msx2.S slc2a1.L nuak2.L cep55.L tmem67.S gli2.L msx2.L
cep290.L apex1.L apex1.S alx4.S ptch1.L kif14l.L

Disease: neural tube defect
A physical disorder characterized by incomplete closure of the neural tube.
Identifier: DOID:0080074
Synonyms: Acrania; acranias; craniorachischises; Craniorachischisis; developmental neural tube defects; Diastematomyelia
Parent terms: is a physical disorder; is a Nervous System Malformations
Child terms with annotated genes: parietal foramina (4); myelomeningocele (2); anencephaly (8); spina bifida (17); Encephalocele (14)
